Organism: Homo sapiens
Source: miEAA, NPInter mature

microRNAs (3):
hsa-miR-4262, hsa-miR-181b-3p, hsa-miR-543

microRNA set: CTD-2544L4.1
